Factor: TRPS1 (transcriptional repressor GATA binding 1) (part 13 of 14)
Species: Homo sapiens
Database: GTRD 20.06
Method: at least one ChIP-seq meta-cluster of the factor in the promoter, -1000 to +100 bp from the transcription start site

Bound genes, continued:
RPL39L, RPL39P16, RPL3L, RPL3P1, RPL3P11, RPL3P2, RPL3P4, RPL3P6, RPL3P7, RPL4, RPL41, RPL4P4, RPL4P6, RPL5, RPL5P10, RPL5P13, RPL5P14, RPL5P18, RPL5P2, RPL5P20, RPL5P24, RPL5P26, RPL5P30, RPL5P33, RPL5P34,
RPL5P4, RPL5P7, RPL6, RPL6P10, RPL6P21, RPL6P25, RPL6P28, RPL6P3, RPL6P31, RPL6P4, RPL7, RPL7A, RPL7AP12, RPL7AP15, RPL7AP19, RPL7AP24, RPL7AP26, RPL7AP3, RPL7AP33, RPL7AP35, RPL7AP37, RPL7AP38, RPL7AP39, RPL7AP4, RPL7AP47,
RPL7AP6, RPL7AP60, RPL7AP64, RPL7AP65, RPL7AP67, RPL7AP70, RPL7AP74, RPL7AP75, RPL7AP77, RPL7AP8, RPL7AP80, RPL7AP82, RPL7AP9, RPL7L1, RPL7L1P1, RPL7L1P16, RPL7L1P2, RPL7L1P21, RPL7L1P8, RPL7P1, RPL7P10, RPL7P11, RPL7P13, RPL7P16, RPL7P28,
RPL7P29, RPL7P3, RPL7P30, RPL7P35, RPL7P4, RPL7P43, RPL7P49, RPL7P55, RPL7P56, RPL7P60, RPL7P7, RPL8, RPL8P3, RPL8P4, RPL8P5, RPL9, RPL9P12, RPL9P14, RPL9P28, RPL9P3, RPL9P30, RPLP0, RPLP0P10, RPLP0P12, RPLP0P2,
RPLP0P6, RPLP1, RPLP1P13, RPLP1P9, RPLP2, RPLP2P4, RPN1, RPN2, RPP14, RPP21, RPP25, RPP25L, RPP30, RPP38, RPP38-DT, RPP40, RPPH1, RPPH1-2P, RPRD1A, RPRD1B, RPRD2, RPRM, RPRML, RPS10, RPS10-NUDT3,
RPS10P14, RPS10P15, RPS10P22, RPS10P26, RPS10P27, RPS10P3, RPS10P30, RPS10P4, RPS11, RPS11P4, RPS11P5, RPS11P7, RPS12, RPS12P10, RPS12P12, RPS12P20, RPS12P28, RPS12P31, RPS12P5, RPS12P6, RPS12P9, RPS13, RPS13P2, RPS13P3, RPS13P4,
RPS13P7, RPS13P8, RPS14, RPS14P1, RPS14P10, RPS15, RPS15A, RPS15AP11, RPS15AP14, RPS15AP15, RPS15AP21, RPS15AP24, RPS15AP25, RPS15AP29, RPS15AP30, RPS15AP37, RPS15AP39, RPS15AP7, RPS15AP8, RPS15P1, RPS15P2, RPS15P4, RPS15P5, RPS15P6, RPS15P7,
RPS15P9, RPS16, RPS16P1, RPS16P8, RPS17, RPS17P16, RPS17P3, RPS17P6, RPS18, RPS18P13, RPS18P14, RPS18P3, RPS18P4, RPS18P5, RPS18P8, RPS19, RPS19BP1, RPS19P1, RPS19P2, RPS2, RPS20, RPS20P15, RPS20P17, RPS20P23, RPS20P25,
RPS20P28, RPS20P29, RPS20P30, RPS20P31, RPS20P33, RPS20P6, RPS20P9, RPS21, RPS21-DT, RPS21P1, RPS21P7, RPS23, RPS23P10, RPS23P3, RPS23P5, RPS23P9, RPS24, RPS24P10, RPS24P12, RPS24P5, RPS24P6, RPS25, RPS25P3, RPS26, RPS26P23,
RPS26P31, RPS26P45, RPS26P48, RPS26P9, RPS27, RPS27A, RPS27AP1, RPS27AP12, RPS27AP18, RPS27AP3, RPS27AP4, RPS27AP6, RPS27AP8, RPS27L, RPS27P16, RPS27P30, RPS27P5, RPS28, RPS28P5, RPS28P8, RPS29, RPS29P10, RPS29P14, RPS29P19, RPS29P20,
RPS29P22, RPS29P31, RPS29P32, RPS29P6, RPS2P1, RPS2P11, RPS2P13, RPS2P15, RPS2P16, RPS2P17, RPS2P20, RPS2P23, RPS2P24, RPS2P28, RPS2P29, RPS2P3, RPS2P31, RPS2P32, RPS2P33, RPS2P35, RPS2P37, RPS2P4, RPS2P40, RPS2P42, RPS2P45,
RPS2P46, RPS2P47, RPS2P48, RPS2P49, RPS2P50, RPS2P51, RPS2P52, RPS2P53, RPS2P54, RPS2P57, RPS2P6, RPS2P7, RPS2P8, RPS3, RPS3A, RPS3AP12, RPS3AP24, RPS3AP25, RPS3AP26, RPS3AP29, RPS3AP46, RPS3AP54, RPS3AP8, RPS3P4, RPS4X,
RPS4XP10, RPS4XP14, RPS4XP16, RPS4XP19, RPS4XP3, RPS4XP6, RPS4XP8, RPS4Y1P1, RPS5, RPS5P2, RPS5P3, RPS5P4, RPS5P5, RPS5P7, RPS6, RPS6KA1, RPS6KA2, RPS6KA3, RPS6KA4, RPS6KA5, RPS6KA6, RPS6KB1, RPS6KB2, RPS6KC1, RPS6KL1,
RPS6P12, RPS6P16, RPS6P17, RPS6P21, RPS6P23, RPS6P25, RPS6P8, RPS6P9, RPS7, RPS7P1, RPS7P11, RPS7P3, RPS7P4, RPS7P5, RPS8, RPS8P7, RPS8P8, RPS8P9, RPS9, RPS9P2, RPS9P4, RPSA, RPSAP10, RPSAP16, RPSAP17,
RPSAP18, RPSAP22, RPSAP31, RPSAP36, RPSAP42, RPSAP43, RPSAP45, RPSAP46, RPSAP51, RPSAP52, RPSAP54, RPSAP58, RPSAP60, RPSAP62, RPSAP71, RPSAP72, RPTOR, RPUSD1, RPUSD2, RPUSD3, RPUSD4, RRAD, RRAGA, RRAGB, RRAGC,
RRAGC-DT, RRAGD, RRAS, RRAS2, RRBP1, RREB1, RRM1, RRM2, RRM2B, RRM2P2, RRN3, RRN3P1, RRN3P4, RRP1, RRP12, RRP15, RRP1B, RRP36, RRP7A, RRP7BP, RRP8, RRP9, RRS1, RRS1-DT, RS1,
RSAD1, RSAD2, RSBN1, RSBN1L, RSF1, RSKR, RSL1D1, RSL24D1, RSL24D1P3, RSPH1, RSPH1-DT, RSPH10B, RSPH10B2, RSPH14, RSPH3, RSPH4A, RSPH6A, RSPH9, RSPO1, RSPO2, RSPO3, RSPO4, RSPRY1, RSRC1, RSRC2,
RSRP1, RSU1, RTBDN, RTBDN-AS1, RTCA, RTCB, RTEL1, RTEL1-TNFRSF6B, RTEL1P1, RTF1, RTF2, RTKN, RTKN2, RTL1, RTL10, RTL5, RTL6, RTL8A, RTL8B, RTL8C, RTL9, RTN1, RTN2, RTN3, RTN4,
RTN4IP1, RTN4IP1P1, RTN4R, RTN4RL1, RTN4RL1-AS1, RTN4RL2, RTP3, RTP4, RTP5, RTRAF, RTTN, RUBCN, RUBCNL, RUFY1, RUFY1-AS1, RUFY2, RUFY3, RUFY4, RUMY1, RUMY2, RUNDC1, RUNDC3A, RUNDC3B, RUNX1T1, RUNX2,
RUNX3, RUSC1, RUSC1-AS1, RUSC2, RUSF1, RUSF1-DT, RUVBL1, RUVBL1-AS1, RUVBL2, RWDD1, RWDD2A, RWDD2B, RWDD3, RWDD3-DT, RWDD4, RXFP1, RXFP3, RXFP4, RXRA, RXRB, RXRG, RXYLT1, RXYLT1-AS1, RYK, RYR1,
RYR2, RYR3, RYR3-DT, S100A1, S100A10, S100A11, S100A12, S100A13, S100A14, S100A15A, S100A16, S100A2, S100A3, S100A4, S100A5, S100A6, S100A7, S100A8, S100A9, S100B, S100P, S100PBP, S100Z, S1PR1, S1PR2,
S1PR3, S1PR4, S1PR5, SAA2, SAA2-SAA4, SAA3P, SAA4, SAAL1, SAC3D1, SACK1A, SACK1B, SACK1C, SACK1D, SACK1E, SACK1F, SACK1G, SACK1H, SACM1L, SACS, SAE1, SAFB, SAFB2, SAG, SAGE1, SALL1,
SALL2, SALL3, SALL4, SALL4P1, SALL4P5, SALRNA2, SAMD10, SAMD11, SAMD12, SAMD13, SAMD14, SAMD15, SAMD3, SAMD4A, SAMD4B, SAMD5, SAMD8, SAMHD1, SAMM50, SAMMSON, SAMSN1-AS1, SAMTOR, SANBR, SAP130, SAP18,
SAP18P3, SAP25, SAP30, SAP30-DT, SAP30BP, SAP30BP-AS1, SAP30L, SAP30L-AS1, SAPCD1, SAPCD2, SAPCD2P4, SAR1A, SAR1B, SARAF, SARDH, SARM1, SARNP, SARS1, SARS2, SART1, SART3, SASH1, SASH3, SASS6, SAT1,
SAT1-DT, SAT2, SATB1, SATB2, SATB2-AS1, SATL1, SAV1, SAXO1, SAXO2, SAXO3, SAXO4, SAXO5, SAXO6, SAYSD1, SBDS, SBDSP1, SBF1, SBF2, SBF2-AS1, SBK1, SBK2, SBK3, SBNO1, SBNO1-AS1, SBNO2,
SBSN, SBSPON, SC5D, SCAANT1, SCAF1, SCAF11, SCAF4, SCAF8, SCAI, SCAMP1, SCAMP1-AS1, SCAMP2, SCAMP3, SCAMP4, SCAMP5, SCAND1, SCAND3, SCAND3-AS1, SCAP, SCAPER, SCARA3, SCARA5, SCARB1, SCARB2, SCARF1,
SCARF2, SCARNA10, SCARNA12, SCARNA13, SCARNA16, SCARNA17, SCARNA18B, SCARNA2, SCARNA20, SCARNA4, SCARNA6, SCARNA7, SCARNA9, SCART1, SCAT1, SCAT2, SCAT8, SCCPDH, SCD, SCD5, SCDAL, SCEL, SCFD1, SCFD2, SCG2,
SCG3, SCG5, SCG5-AS1, SCGB1A1, SCGB1D2, SCGB1D4, SCGB2A1, SCGB2A2, SCGB2B2, SCGB3A1, SCGB3A2, SCGN, SCHIP1, SCHLAP1, SCIMP, SCIN, SCIRT, SCLT1, SCLY, SCMH1, SCMH1-DT, SCML1, SCML2, SCML4, SCN11A,
SCN1A, SCN1B, SCN2A, SCN3B, SCN4A, SCN4B, SCN5A, SCN8A, SCN9A, SCNN1A, SCNN1B, SCNN1D, SCNN1G, SCO1, SCO2, SCOC, SCP2, SCPEP1, SCPPPQ1, SCRG1, SCRIB, SCRN1, SCRN2, SCRN3, SCRT1,
SCRT2, SCT, SCTR, SCTR-AS1, SCUBE1, SCUBE1-AS1, SCUBE1-AS2, SCUBE2, SCUBE3, SCX, SCYL1, SCYL2, SCYL2P1, SCYL3, SDAD1, SDAD1P1, SDAD1P3, SDC1, SDC2, SDC3, SDC4, SDCBP, SDCBP2, SDCBP2-AS1, SDCBPP1,
SDCCAG8, SDE2, SDF2, SDF2L1, SDF4, SDHA, SDHAF1, SDHAF2, SDHAF3, SDHAF4, SDHAP1, SDHAP2, SDHAP3, SDHAP4, SDHB, SDHC, SDHD, SDK1, SDK1-AS1, SDK2, SDR16C5, SDR39U1, SDR42E1, SDR42E1P2, SDS,
SDSL, SEBOX, SEC11A, SEC11C, SEC13, SEC14L1, SEC14L2, SEC14L3, SEC14L4, SEC14L5, SEC14L6, SEC16A, SEC1P, SEC22A, SEC22B, SEC22C, SEC23A, SEC23A-AS1, SEC23B, SEC23IP, SEC24A, SEC24B, SEC24B-AS1, SEC24C, SEC24D,
SEC31A, SEC31B, SEC61A1, SEC61A2, SEC61B, SEC61G, SEC61G-DT, SEC62, SEC63, SECISBP2, SECISBP2L, SECTM1, SEH1L, SEL1L, SEL1L2, SEL1L3, SELENBP1, SELENOF, SELENOH, SELENOI, SELENOK, SELENOM, SELENON, SELENOO, SELENOOLP,
SELENOP, SELENOS, SELENOT, SELENOV, SELENOW, SELL, SELPLG, SEM1, SEMA3A, SEMA3B, SEMA3C, SEMA3D, SEMA3E, SEMA3F, SEMA3F-AS1, SEMA3G, SEMA4A, SEMA4B, SEMA4C, SEMA4D, SEMA4F, SEMA4G, SEMA5A, SEMA5B, SEMA6A,
SEMA6A-AS1, SEMA6A-AS2, SEMA6B, SEMA6C, SEMA6D, SEMA7A, SENP1, SENP2, SENP3, SENP5, SENP6, SENP7, SENP8, SEPHS1, SEPHS1P6, SEPHS2, SEPSECS, SEPTIN1, SEPTIN10, SEPTIN11, SEPTIN12, SEPTIN2, SEPTIN3, SEPTIN4, SEPTIN4-AS1,
SEPTIN5, SEPTIN6, SEPTIN7, SEPTIN7-DT, SEPTIN7P1, SEPTIN7P10, SEPTIN7P11, SEPTIN7P12, SEPTIN7P13, SEPTIN7P2, SEPTIN7P6, SEPTIN7P7, SEPTIN7P9, SEPTIN8, SEPTIN9, SEPTIN9-DT, SERAC1, SERBP1, SERF2, SERGEF, SERHL, SERHL2, SERINC1, SERINC2, SERINC3,
SERINC4, SERINC5, SERP1, SERP2, SERPINA1, SERPINA10, SERPINA12, SERPINA13P, SERPINA3, SERPINA4, SERPINA5, SERPINA7, SERPINB1, SERPINB11, SERPINB2, SERPINB5, SERPINB6, SERPINB8, SERPINB9, SERPIND1, SERPINE1, SERPINE2, SERPINE3, SERPINF1, SERPING1,
SERPINH1, SERPINI1, SERTAD1, SERTAD2, SERTAD3, SERTAD3-AS1, SERTAD4, SERTM1, SESN1, SESN2, SESN3, SESTD1, SET, SETBP1, SETBP1-DT, SETD1A, SETD1B, SETD2, SETD3, SETD4, SETD5, SETD6, SETD9, SETDB1, SETDB2,
SETMAR, SETSIP, SETX, SEZ6, SEZ6L, SEZ6L2, SF1, SF3A1, SF3A2, SF3A2P1, SF3A3, SF3B1, SF3B2, SF3B3, SF3B4, SF3B5, SF3B6, SFI1, SFMBT1, SFMBT2, SFN, SFPQ, SFR1, SFRP1, SFRP2,
SFRP5, SFSWAP, SFT2D1, SFT2D2, SFT2D3, SFTA1P, SFTA2, SFTA3, SFTPA1, SFTPB, SFTPC, SFTPD, SFXN1, SFXN2, SFXN3, SFXN4, SFXN5, SGCA, SGCB, SGCD, SGCE, SGF29, SGIP1, SGK1, SGK2,
SGK3, SGMS1, SGMS2, SGO1, SGO2, SGPL1, SGPP1, SGPP2, SGSH, SGSM1, SGSM2, SGSM3, SGTA, SGTB, SH2B1, SH2B2, SH2B3, SH2D1A, SH2D2A, SH2D3A, SH2D3C, SH2D4A, SH2D4B, SH2D5, SH2D6,
SH2D7, SH3BGR, SH3BGRL, SH3BGRL2, SH3BGRL3, SH3BP1, SH3BP2, SH3BP4, SH3BP5, SH3BP5-AS1, SH3BP5L, SH3D19, SH3GL1, SH3GL1P1, SH3GL2, SH3GL3, SH3GLB1, SH3GLB2, SH3KBP1, SH3PXD2A, SH3PXD2A-AS1, SH3PXD2B, SH3RF1, SH3RF2, SH3RF3,
SH3TC1, SH3TC2, SH3TC2-DT, SH3YL1, SHANK1, SHANK2, SHANK2-AS1, SHARPIN, SHB, SHBG, SHC1, SHC2, SHC3, SHC4, SHCBP1, SHCBP1L, SHD, SHE, SHF, SHFL, SHH, SHISA2, SHISA3, SHISA4, SHISA5,
SHISA6, SHISA7, SHISA8, SHISA9, SHISAL1, SHISAL2A, SHISAL2B, SHKBP1, SHLD1, SHLD2, SHLD3, SHMT1, SHMT2, SHOC1, SHOC2, SHOX2, SHPK, SHPRH, SHQ1, SHROOM1, SHROOM2, SHROOM3, SHROOM4, SHTN1, SIAE,
SIAH1, SIAH2, SIAH3, SIDT1, SIDT2, SIGIRR, SIGLEC1, SIGLEC11, SIGLEC15, SIGLEC17P, SIGLEC7, SIGLECL1, SIGMAR1, SIK2, SIK3, SIKE1, SIL1, SIM1, SIM2, SIMC1, SIN3A, SIN3B, SINHCAF, SIPA1, SIPA1L1,
SIPA1L1-AS1, SIPA1L2, SIPA1L3, SIRAL1, SIRAL2, SIRLNT, SIRPA, SIRPB2, SIRPB3P, SIRPG, SIRPG-AS1, SIRT1, SIRT2, SIRT3, SIRT4, SIRT5, SIRT6, SIRT7, SIT1, SIVA1, SIX1, SIX2, SIX3, SIX3-AS1, SIX4,
SIX5, SKA1, SKA2, SKA3, SKAP1, SKAP1-AS2, SKAP2, SKI, SKIC2, SKIC3, SKIC8, SKIDA1, SKIL, SKOR1, SKOR1-AS1, SKOR2, SKP1, SKP2, SLA, SLA2, SLAIN1, SLAIN2, SLAMF6, SLAMF7, SLAMF8,
SLAMF9, SLBP, SLC10A1, SLC10A3, SLC10A4, SLC10A5P1, SLC10A7, SLC11A1, SLC11A2, SLC12A1, SLC12A2, SLC12A2-DT, SLC12A3, SLC12A4, SLC12A5, SLC12A5-AS1, SLC12A6, SLC12A7, SLC12A8, SLC12A9, SLC12A9-AS1, SLC13A2, SLC13A3, SLC13A4, SLC13A5,
SLC14A1, SLC14A2, SLC15A1, SLC15A2, SLC15A3, SLC15A4, SLC16A1, SLC16A10, SLC16A11, SLC16A12, SLC16A13, SLC16A14, SLC16A14P1, SLC16A2, SLC16A3, SLC16A4, SLC16A5, SLC16A6, SLC16A7, SLC16A8, SLC16A9, SLC17A1, SLC17A2, SLC17A3, SLC17A5,
SLC17A6, SLC17A6-DT, SLC17A7, SLC17A8, SLC17A9, SLC18A1, SLC18A2, SLC18A2-AS1, SLC18A3, SLC18B1, SLC19A1, SLC19A2, SLC19A3, SLC1A1, SLC1A2, SLC1A2-AS1, SLC1A2-AS2, SLC1A3, SLC1A3-AS1, SLC1A4, SLC1A5, SLC1A6, SLC1A7, SLC20A1, SLC20A2,
SLC22A1, SLC22A11, SLC22A12, SLC22A14, SLC22A15, SLC22A16, SLC22A17, SLC22A20P, SLC22A23, SLC22A3, SLC22A31, SLC22A4, SLC22A5, SLC22A6, SLC22A8, SLC23A1, SLC23A2, SLC23A3, SLC24A1, SLC24A3, SLC24A3-AS1, SLC24A4, SLC24A5, SLC25A1, SLC25A10,
SLC25A11, SLC25A12, SLC25A13, SLC25A14, SLC25A15, SLC25A16, SLC25A17, SLC25A18, SLC25A19, SLC25A1P5, SLC25A2, SLC25A20, SLC25A21, SLC25A21-AS1, SLC25A22, SLC25A23, SLC25A24, SLC25A25, SLC25A26, SLC25A27, SLC25A28, SLC25A29, SLC25A3, SLC25A30, SLC25A31,
SLC25A32, SLC25A33, SLC25A34, SLC25A35, SLC25A36, SLC25A37, SLC25A38, SLC25A39, SLC25A39P2, SLC25A3P1, SLC25A4, SLC25A40, SLC25A41, SLC25A42, SLC25A43, SLC25A44, SLC25A45, SLC25A46, SLC25A47, SLC25A48, SLC25A5, SLC25A5-AS1, SLC25A51, SLC25A51P2, SLC25A51P4,
SLC25A52, SLC25A53, SLC25A5P1, SLC25A5P5, SLC25A6, SLC25A6P3, SLC25A6P4, SLC26A1, SLC26A10P, SLC26A11, SLC26A2, SLC26A4, SLC26A5, SLC26A5-AS1, SLC26A6, SLC26A7, SLC26A8, SLC26A9, SLC27A1, SLC27A2, SLC27A3, SLC27A4, SLC27A5, SLC27A6, SLC28A1,
SLC28A2, SLC28A2-AS1, SLC28A3, SLC28A3-AS1, SLC29A1, SLC29A2, SLC29A3, SLC29A4, SLC29A4P2, SLC2A1, SLC2A1-DT, SLC2A10, SLC2A11, SLC2A12, SLC2A13, SLC2A13P1, SLC2A14, SLC2A3, SLC2A4, SLC2A4RG, SLC2A5, SLC2A6, SLC2A7, SLC2A8, SLC2A9,
SLC2A9-AS1, SLC30A1, SLC30A10, SLC30A2, SLC30A3, SLC30A4, SLC30A5, SLC30A6, SLC30A6-DT, SLC30A7, SLC30A8, SLC30A9, SLC31A1, SLC31A2, SLC32A1, SLC33A1, SLC33A2, SLC34A1, SLC34A2, SLC34A3, SLC35A1, SLC35A2, SLC35A3, SLC35A4, SLC35A5,
SLC35B1, SLC35B2, SLC35B3, SLC35B4, SLC35C1, SLC35D1, SLC35D2, SLC35D3, SLC35D4, SLC35E1, SLC35E2B, SLC35E3, SLC35E4, SLC35F1, SLC35F2, SLC35F3, SLC35F4, SLC35F5, SLC35F6, SLC35G1, SLC35G2, SLC35G3, SLC35G4, SLC35G5, SLC35H1,
SLC36A1, SLC36A2, SLC36A4, SLC37A1, SLC37A2, SLC37A3, SLC37A4, SLC38A1, SLC38A10, SLC38A11, SLC38A12, SLC38A2, SLC38A2-AS1, SLC38A3, SLC38A4, SLC38A4-AS1, SLC38A5, SLC38A6, SLC38A7, SLC38A8, SLC38A9, SLC39A1, SLC39A10, SLC39A11, SLC39A12,
SLC39A12-AS1, SLC39A13, SLC39A13-AS1, SLC39A14, SLC39A2, SLC39A3, SLC39A4, SLC39A5, SLC39A6, SLC39A7, SLC39A8, SLC39A9, SLC3A1, SLC3A2, SLC40A1, SLC41A1, SLC41A2, SLC41A3, SLC41A3-AS1, SLC43A1, SLC43A2, SLC43A3, SLC44A1, SLC44A2, SLC44A3,
SLC44A3-AS1, SLC44A4, SLC45A1, SLC45A2, SLC45A3, SLC45A4, SLC45A4-AS1, SLC46A1, SLC46A2, SLC46A3, SLC47A1, SLC47A1P1, SLC47A2, SLC48A1, SLC49A3, SLC49A4, SLC4A1, SLC4A10, SLC4A11, SLC4A1AP, SLC4A2, SLC4A3, SLC4A4, SLC4A5, SLC4A7,
SLC4A8, SLC4A8-AS1, SLC4A9, SLC50A1, SLC51A, SLC51B, SLC52A1, SLC52A2, SLC52A3, SLC5A1, SLC5A10, SLC5A11, SLC5A2, SLC5A3, SLC5A4-AS1, SLC5A5, SLC5A6, SLC5A7, SLC5A9, SLC60A1, SLC60A2, SLC60A2-DT, SLC61A1, SLC66A1, SLC66A1LP,
SLC66A2, SLC66A3, SLC67A1, SLC67A1-AS, SLC67A2, SLC68A1, SLC6A1, SLC6A1-AS1, SLC6A11, SLC6A12, SLC6A12-AS1, SLC6A13, SLC6A14, SLC6A15, SLC6A16, SLC6A17, SLC6A17-AS1, SLC6A18, SLC6A19, SLC6A2, SLC6A20, SLC6A3, SLC6A4, SLC6A6, SLC6A7,
SLC6A8, SLC6A9, SLC71A1, SLC71A2, SLC71A3P, SLC75A1, SLC7A1, SLC7A10, SLC7A11, SLC7A11-AS1, SLC7A14, SLC7A2, SLC7A3, SLC7A4, SLC7A5, SLC7A5-AS1, SLC7A5P1, SLC7A6, SLC7A6OS, SLC7A7, SLC7A8, SLC7A9, SLC8A1, SLC8A2, SLC8A3,
SLC8B1, SLC9A1, SLC9A2, SLC9A3, SLC9A3-OT1, SLC9A3P2, SLC9A3P3, SLC9A4, SLC9A5, SLC9A6, SLC9A7, SLC9A7P1, SLC9A8, SLC9B1, SLC9B2, SLC9C1, SLC9D1, SLCO1A2, SLCO1B3, SLCO1B3-SLCO1B7, SLCO2A1, SLCO2B1, SLCO3A1, SLCO4A1, SLCO4A1-AS1,
SLCO4C1, SLCO5A1, SLCO5A1-AS1, SLCO6A1, SLEAR, SLED1, SLF1, SLF2, SLFN11, SLFN12, SLFN12L, SLFN13, SLFN5, SLFNL1, SLIRP, SLIRP-OT1, SLIT1, SLIT2, SLIT3, SLITRK2, SLITRK3, SLITRK4, SLITRK5, SLITRK6, SLK,
SLMAP, SLN, SLPI, SLTM, SLU7, SLURP1, SLX4, SLX4IP, SLX9, SMAD1, SMAD1-AS2, SMAD2, SMAD3, SMAD3-AS1, SMAD4, SMAD5, SMAD6, SMAD7, SMAD9, SMAGP, SMAP1, SMAP2, SMARCA1, SMARCA2, SMARCA4,
SMARCA5, SMARCAD1, SMARCAD1-DT, SMARCAL1, SMARCB1, SMARCC1, SMARCC2, SMARCD1, SMARCD2, SMARCD3, SMARCE1, SMASR, SMBD1P, SMC1A, SMC1B, SMC2, SMC3, SMC4, SMC5, SMC6, SMCHD1, SMCO2, SMCO4, SMCP, SMCR8,
SMDT1, SMG1, SMG1P1, SMG1P3, SMG1P5, SMG1P7, SMG5, SMG6, SMG7, SMG7-AS1, SMG8, SMG9, SMIM1, SMIM10, SMIM10L1, SMIM10L2A, SMIM10L2B, SMIM12, SMIM13, SMIM14, SMIM14-DT, SMIM15, SMIM15P2, SMIM17, SMIM19,
SMIM2-AS1, SMIM20, SMIM22, SMIM23, SMIM24, SMIM26, SMIM29, SMIM29-AS1, SMIM30, SMIM31, SMIM32, SMIM33, SMIM35, SMIM36, SMIM43, SMIM45, SMIM47, SMIM5, SMIM7, SMIM9, SMKR1, SMN2, SMNDC1, SMO, SMOC1,
SMOX, SMPD1, SMPD2, SMPD3, SMPD4, SMPD4BP, SMPD4P1, SMPDL3A, SMPDL3B, SMS, SMTN, SMTNL2, SMU1, SMUG1, SMURF1, SMURF2, SMYD1, SMYD2, SMYD3, SMYD3-AS1, SMYD4, SMYD5, SNAI1, SNAI2, SNAI3,
SNAI3-AS1, SNAP23, SNAP25, SNAP25-AS1, SNAP29, SNAP47, SNAP91, SNAPC1, SNAPC2, SNAPC3, SNAPC4, SNAPC5, SNAPC5P1, SNAPIN, SNCA, SNCA-AS1, SNCAIP, SNCAIP-AS3, SNCB, SNCG, SND1, SND1-IT1, SNED1, SNF8, SNHG1,
SNHG10, SNHG11, SNHG12, SNHG15, SNHG16, SNHG17, SNHG18, SNHG19, SNHG20, SNHG21, SNHG25, SNHG26, SNHG28, SNHG29, SNHG3, SNHG31, SNHG32, SNHG33, SNHG35, SNHG4, SNHG5, SNHG7, SNHG8, SNIP1, SNN,
SNORA1, SNORA10, SNORA10B, SNORA11B, SNORA11F, SNORA12, SNORA13, SNORA14B, SNORA15, SNORA16A, SNORA17A, SNORA17B, SNORA18, SNORA1B, SNORA21, SNORA21B, SNORA22, SNORA22B, SNORA22C, SNORA24, SNORA24B, SNORA26, SNORA27, SNORA2A, SNORA2C,
SNORA30B, SNORA31, SNORA32, SNORA33, SNORA36A, SNORA36B, SNORA37, SNORA38, SNORA38B, SNORA3A, SNORA3C, SNORA4, SNORA40, SNORA41B, SNORA44, SNORA47, SNORA48, SNORA50A, SNORA50C, SNORA50D, SNORA51, SNORA53, SNORA55, SNORA56, SNORA57,
SNORA58B, SNORA59A, SNORA5A, SNORA5B, SNORA5C, SNORA61, SNORA63, SNORA63B, SNORA63D, SNORA63E, SNORA64, SNORA65, SNORA68, SNORA68B, SNORA69, SNORA70B, SNORA70E, SNORA70G, SNORA70J, SNORA71D, SNORA71E, SNORA73, SNORA73A, SNORA73B, SNORA74,
SNORA74B, SNORA74C-2, SNORA74D, SNORA75, SNORA77, SNORA77B, SNORA78, SNORA79B, SNORA7A, SNORA80A, SNORA80B, SNORA80C, SNORA80E, SNORA81, SNORA84, SNORA9, SNORA9B, SNORC, SNORD10, SNORD100, SNORD101, SNORD102, SNORD104, SNORD105, SNORD105B,
SNORD107, SNORD11, SNORD110, SNORD114-1, SNORD114-11, SNORD114-2, SNORD114-20, SNORD114-21, SNORD114-25, SNORD114-26, SNORD114-28, SNORD114-31, SNORD115-1, SNORD115-20, SNORD115-27, SNORD115-29, SNORD115-34, SNORD115-41, SNORD115-9, SNORD116-3, SNORD116-5, SNORD116-9, SNORD118, SNORD124, SNORD125,
SNORD12B, SNORD12C, SNORD13, SNORD13P1, SNORD13P3, SNORD14B, SNORD15A, SNORD15B, SNORD16, SNORD18B, SNORD19, SNORD19B, SNORD19C, SNORD1A, SNORD1B, SNORD1C, SNORD2, SNORD23, SNORD24, SNORD25, SNORD26, SNORD27, SNORD28, SNORD29, SNORD30,
SNORD32A, SNORD33, SNORD34, SNORD35A, SNORD35B, SNORD36B, SNORD37, SNORD38A, SNORD38B, SNORD3E, SNORD3J, SNORD41, SNORD42A, SNORD42B, SNORD43, SNORD45C, SNORD46, SNORD48, SNORD49A, SNORD4A, SNORD4B, SNORD5, SNORD50B, SNORD52, SNORD53,
SNORD53B, SNORD54, SNORD55, SNORD56, SNORD57, SNORD58A, SNORD58B, SNORD59A, SNORD6, SNORD60, SNORD61, SNORD62A, SNORD62B, SNORD63B, SNORD65, SNORD65B, SNORD66, SNORD67, SNORD69, SNORD7, SNORD70, SNORD70B, SNORD71, SNORD73A, SNORD73B,
SNORD8, SNORD82, SNORD83A, SNORD84, SNORD86, SNORD87, SNORD88A, SNORD88B, SNORD88C, SNORD89, SNORD92, SNORD93, SNORD95, SNORD96A, SNORD98, SNORD99, SNPH, SNRK, SNRNP200, SNRNP25, SNRNP27, SNRNP35, SNRNP40, SNRNP48, SNRNP70,
SNRPA, SNRPA1, SNRPA1-DT, SNRPB, SNRPB2, SNRPC, SNRPD1, SNRPD2, SNRPD3, SNRPE, SNRPF, SNRPF-DT, SNRPG, SNRPGP16, SNRPGP8, SNRPN, SNTA1, SNTB1, SNTB2, SNTG1, SNTG2, SNTG2-AS1, SNU13, SNUPN, SNURF,
SNW1, SNX1, SNX10, SNX10-AS1, SNX11, SNX12, SNX13, SNX14, SNX15, SNX16, SNX17, SNX18, SNX18P2, SNX19, SNX2, SNX21, SNX22, SNX24, SNX25, SNX25P1, SNX27, SNX29, SNX29P2, SNX3, SNX30,
SNX30-DT, SNX31, SNX32, SNX33, SNX4, SNX5, SNX6, SNX7, SNX8, SNX9, SOAT1, SOAT2, SOBP, SOCS1, SOCS2, SOCS2-AS1, SOCS3, SOCS3-DT, SOCS4, SOCS5, SOCS5P2, SOCS5P3, SOCS5P4, SOCS5P5, SOCS6,
SOCS7, SOD1, SOD2, SOD3, SOFU1, SOHLH1, SOHLH2, SON, SORBS1, SORBS2, SORBS2-AS1, SORBS3, SORCS1, SORCS2, SORCS3, SORD, SORD2P, SORL1, SORL1-AS1, SORT1, SOS1, SOS2, SOST, SOSTDC1, SOWAHA,
SOWAHB, SOWAHC, SOWAHCP5, SOWAHD, SOX1, SOX1-OT, SOX10, SOX11, SOX12, SOX13, SOX14, SOX15, SOX17, SOX18, SOX2, SOX2-OT, SOX21, SOX21-AS1, SOX3, SOX30, SOX6, SOX7, SOX7-AS1, SOX8, SOX9,
SOX9-AS1, SP1, SP100, SP110, SP140, SP140L, SP2, SP3, SP4, SP5, SP6, SP7, SP8, SP9, SPA17, SPAAR, SPACA1, SPACA3, SPACA4, SPACA5, SPACA6, SPACA6-AS1, SPACA7, SPACA9, SPACDR,
SPAG1, SPAG16, SPAG17, SPAG4, SPAG5, SPAG6, SPAG7, SPAG8, SPAG9, SPANXB1, SPARC, SPART, SPART-AS1, SPAST, SPATA1, SPATA12, SPATA13, SPATA13-AS1, SPATA16, SPATA17, SPATA18, SPATA2, SPATA20, SPATA21, SPATA22,
SPATA24, SPATA25, SPATA2L, SPATA3, SPATA3-AS1, SPATA31B1P, SPATA31D2P, SPATA31G1, SPATA31H1, SPATA31J1, SPATA32, SPATA33, SPATA4, SPATA41, SPATA46, SPATA6, SPATA6L, SPATA7, SPATA8, SPATA8-AS1, SPATA9, SPATC1, SPATC1L, SPATS1, SPATS2,
SPATS2L, SPC24, SPC25, SPCS1, SPCS2, SPCS3, SPCS3-AS1, SPDEF, SPDL1, SPDYA, SPDYC, SPDYE3, SPECC1, SPECC1-DT, SPECC1L, SPECC1L-ADORA2A, SPECC1P2, SPEF1, SPEF2, SPEG, SPEM1, SPEM2, SPEM3, SPEN, SPEN-AS1,
SPESP1, SPG11, SPG21, SPHK1, SPHK2, SPHKAP, SPI1, SPIB, SPICE1, SPICP4, SPIDR, SPIN1, SPIN2A, SPIN2B, SPIN2P1, SPIN3, SPIN4, SPINDOC, SPINK2, SPINK4, SPINK6, SPINK9, SPINT1, SPINT1-AS1, SPINT2,
SPIRE1, SPIRE2, SPMAP1, SPMAP2, SPMAP2L, SPMIP1, SPMIP10, SPMIP3, SPMIP3P1, SPMIP4, SPMIP5, SPMIP6, SPMIP8, SPMIP9, SPN, SPNS1, SPNS2, SPNS3, SPO11, SPOCD1, SPOCK1, SPOCK2, SPOCK3, SPON1, SPON2,
SPOP, SPOPL, SPOUT1, SPP1, SPPL2A, SPPL2B, SPPL3, SPR, SPRED1, SPRED2, SPRED3, SPRING1, SPRR2A, SPRR2D, SPRTN, SPRY1, SPRY2, SPRY3, SPRY4, SPRYD3, SPRYD4, SPRYD7, SPSB1, SPSB3, SPSB4,
SPTAN1, SPTB, SPTBN1, SPTBN2, SPTBN4, SPTBN5, SPTLC1, SPTLC2, SPTLC3, SPTSSA, SPTSSB, SPTY2D1, SPX, SQLE, SQLE-DT, SQOR, SQSTM1, SRA1, SRARP, SRBD1, SRC, SRCAP, SRCAP-AS1, SRCIN1, SRD5A1,
SRD5A2, SRD5A3, SRD5A3-AS1, SREBF1, SREBF2, SREK1, SREK1IP1, SRF, SRFBP1, SRGAP1, SRGAP2, SRGAP2B, SRGAP2C, SRGAP3, SRGAP3-AS2, SRGAP3-AS3, SRGN, SRI, SRI-AS1, SRM, SRMS, SRP14, SRP14-DT, SRP14P2, SRP14P3,
SRP19, SRP54, SRP68, SRP72, SRP72P1, SRP72P2, SRP9, SRPK1, SRPK2, SRPK2P1, SRPK3, SRPRA, SRPRB, SRPX, SRPX2, SRR, SRRD, SRRM1, SRRM2, SRRM2-AS1, SRRM3, SRRM4, SRRM5, SRRT, SRSF1,
SRSF10, SRSF11, SRSF12, SRSF2, SRSF3, SRSF4, SRSF5, SRSF6, SRSF7, SRSF8, SRSF8CP, SRSF9, SRXN1, SS18, SS18L1, SS18L2, SSB, SSBL5P, SSBP1, SSBP2, SSBP3, SSBP3-AS1, SSBP3P4, SSBP3P5, SSBP4,
SSC4D, SSC5D, SSH1, SSH2, SSH3, SSNA1, SSPN, SSPN-AS1, SSPOP, SSR1, SSR1P2, SSR2, SSR3, SSR4, SSR4P1, SSRP1, SST, SSTR1, SSTR2, SSTR3, SSTR4, SSTR5, SSTR5-AS1, SSU72, SSU72-AS1,
SSU72P1, SSUH2, SSX2IP, SSX3, ST13, ST13P12, ST13P15, ST13P17, ST13P19, ST13P20, ST13P4, ST14, ST18, ST20, ST20-MTHFS, ST3GAL1, ST3GAL2, ST3GAL3, ST3GAL4, ST3GAL5, ST3GAL6, ST6GAL1, ST6GAL2, ST6GALNAC1, ST6GALNAC2,
ST6GALNAC3, ST6GALNAC4, ST6GALNAC4P1, ST6GALNAC5, ST6GALNAC6, ST6GALNAC6-1, ST7-AS1, ST7-AS2, ST7-OT4, ST7L, ST8SIA1, ST8SIA2, ST8SIA4, ST8SIA5, ST8SIA6, ST8SIA6-AS1, STAB1, STAB2, STAC, STAC2, STAC3, STAG1, STAG1-DT, STAG2, STAG3,
STAG3L1, STAG3L3, STAG3L4, STAG3L5P, STAM, STAM-DT, STAM2, STAMBP, STAMBPL1, STAP2, STAR, STARD10, STARD13, STARD13-AS, STARD3, STARD3NL, STARD4, STARD4-AS1, STARD5, STARD6, STARD7, STARD8, STARD9, STAT1, STAT2,
STAT3, STAT4, STAT4-AS1, STAT5A, STAT5B, STAT6, STAU1, STAU2, STAU2-AS1, STC1, STC2, STEAP1, STEAP1B-AS1, STEAP2, STEAP2-AS1, STEAP3, STEAP3-AS1, STEAP4, STEEP1, STH, STIL, STIM1, STIM1-AS1, STIM2, STIM2-AS1,
STIMATE, STIMATE-MUSTN1, STING1, STIP1, STK10, STK11, STK11IP, STK16, STK17A, STK17B, STK24, STK25, STK26, STK3, STK31, STK32A, STK32B, STK32C, STK33, STK35, STK36, STK38, STK38L, STK4, STK4-DT,
STK40, STKLD1, STMN1, STMN3, STMND1, STMP1, STN1, STOM, STOML1, STOML2, STON1, STON1-GTF2A1L, STON2, STOX1, STOX2, STPG1, STPG2, STPG3, STPG3-AS1, STPG4, STRA6, STRADA, STRADB, STRAP, STRBP,
STRC, STRIP1, STRIP2, STRN, STRN3, STRN4, STS, STT3A, STT3A-AS1, STT3B, STUB1, STUB1-DT, STUM, STX10, STX11, STX12, STX16, STX16-NPEPL1, STX17, STX18, STX18-AS1, STX18P1, STX19, STX1A, STX1B,
STX2, STX3, STX4, STX5, STX5-DT, STX6, STX7, STX8, STXBP1, STXBP2, STXBP3, STXBP4, STXBP5, STXBP5-AS1, STXBP5L, STXBP6, STYK1, STYX, STYXL1, STYXL2, SUB1, SUCLA2, SUCLA2-AS1, SUCLG1, SUCLG2,
SUCLG2-DT, SUCO, SUDS3, SUFU, SUGCT, SUGP1, SUGP2, SUGT1, SUGT1-DT, SUGT1P1, SUGT1P2, SUGT1P3, SUGT1P4-STRA6LP, SUGT1P4-STRA6LP-CCDC180, SULF1, SULF2, SULT1A1, SULT1A2, SULT1C2, SULT1C2P2, SULT1C4, SULT2A1, SULT2B1, SULT4A1, SULT6B1,
SUMF2, SUMO1, SUMO2, SUMO2P12, SUMO2P13, SUMO2P15, SUMO2P19, SUMO3, SUMO4, SUN1, SUN2, SUN3, SUN5, SUOX, SUPT16H, SUPT16HP1, SUPT20H, SUPT20HL1, SUPT20HL2, SUPT3H, SUPT4H1, SUPT5H, SUPT6H, SUPT7L, SUPV3L1,
SURF1, SURF2, SURF4, SURF6, SUSD1, SUSD2, SUSD3, SUSD4, SUSD5, SUSD6, SUV39H1, SUV39H2, SUZ12, SV2A, SV2B, SV2C, SVBP, SVIL, SVIL-AS1, SVIP, SVOP, SVOPL, SWAP70, SWI5, SWSAP1,
SWT1, SYAP1, SYBU, SYCE1, SYCE1L, SYCE2, SYCE3, SYCN, SYCP1, SYCP2, SYCP2L, SYCP3, SYDE1, SYDE2, SYF2, SYK, SYMPK, SYN1, SYN2, SYN3, SYNC, SYNCRIP, SYNCRIPP1, SYNDIG1, SYNDIG1L,
SYNE1, SYNE1-AS1, SYNE2, SYNE3, SYNE3-AS1, SYNE4, SYNGAP1, SYNGR1, SYNGR2, SYNGR3, SYNGR4, SYNJ1, SYNJ2, SYNJ2BP, SYNJ2BP-COX16, SYNM, SYNPO, SYNPO2, SYNPO2L, SYNPO2L-AS1, SYNPR, SYNRG, SYP, SYPL1, SYPL1P2,
SYPL2, SYS1, SYS1-DBNDD2, SYSRN, SYT1, SYT10, SYT11, SYT12, SYT13, SYT14, SYT15B, SYT16, SYT17, SYT2, SYT3, SYT4, SYT5, SYT6, SYT7, SYT8, SYT9, SYT9-AS1, SYTL1, SYTL2, SYTL3,
SYTL4, SYTL5, SYVN1, SZRD1, SZT2, SZT2-AS1, TAAR2, TAAR6, TAAR7P, TAB1, TAB2, TAB3, TAC1, TAC3, TAC4, TACC1, TACC2, TACC3, TACO1, TACR1, TACR1-AS1, TACR2, TACR3, TACSTD2, TADA1,
TADA2A, TADA2B, TADA3, TAF1, TAF10, TAF11, TAF12, TAF13, TAF15, TAF1A, TAF1A-AS1, TAF1B, TAF1C, TAF1D, TAF1L, TAF2, TAF3, TAF4, TAF4B, TAF5, TAF5L, TAF5LP1, TAF6, TAF6L, TAF7,
TAF7L, TAF8, TAF9, TAF9B, TAF9BP2, TAFA2, TAFA3, TAFA4, TAFA5, TAFA5-AS1, TAFAZZIN, TAGAP, TAGAP-AS1, TAGLN, TAGLN2, TAGLN3, TAL1, TAL2, TALDO1, TAMALIN, TAMM41, TANAR, TANC1, TANC2, TANGO2,
TANGO6, TANK, TAOK1, TAOK2, TAOK3, TAP1, TAP2, TAPBP, TAPBPL, TAPT1, TAPT1-AS1, TARBP1, TARBP2, TARDBP, TARDBPP2, TARID, TARM1, TARS1, TARS2, TARS3, TAS1R1, TAS1R3, TAS2R1, TAS2R18P, TAS2R2,
TAS2R5, TAS2R6P, TASL, TASOR, TASOR2, TASP1, TAT, TAT-AS1, TATDN1, TATDN1P1, TATDN2, TATDN2P1, TATDN3, TAX1BP1, TAX1BP1-AS1, TAX1BP3, TBATA, TBC1D1, TBC1D10A, TBC1D10B, TBC1D10C, TBC1D12, TBC1D13, TBC1D14, TBC1D15,
TBC1D16, TBC1D17, TBC1D19, TBC1D2, TBC1D20, TBC1D22A, TBC1D22A-AS1, TBC1D22B, TBC1D23, TBC1D24, TBC1D25, TBC1D26, TBC1D28, TBC1D29P, TBC1D2B, TBC1D30, TBC1D31, TBC1D32, TBC1D3H, TBC1D3JP, TBC1D3P1, TBC1D3P1-DHX40P1, TBC1D3P2, TBC1D3P5, TBC1D3P6,
TBC1D3P7, TBC1D4, TBC1D5, TBC1D8, TBC1D8-AS1, TBC1D8B, TBC1D9, TBC1D9B, TBCA, TBCB, TBCC, TBCCD1, TBCD, TBCEL, TBCK, TBK1, TBKBP1, TBL1X, TBL1XR1, TBL2, TBL3, TBP, TBPL1, TBPL2, TBR1,
TBX1, TBX10, TBX15, TBX18, TBX18-AS1, TBX2, TBX20, TBX21, TBX22, TBX3, TBX3-AS1, TBX4, TBX5, TBX5-AS1, TBX6, TBXA2R, TBXAS1, TBXT, TC2N, TCAF1, TCAF2, TCAIM, TCAM1P, TCAP, TCEA1,
TCEA2, TCEA3, TCEAL1, TCEAL2, TCEAL3, TCEAL4, TCEAL8, TCEAL8P1, TCEAL9, TCEAL9P1, TCEANC, TCEANC2, TCERG1, TCERG1L, TCF12, TCF15, TCF19, TCF20, TCF23, TCF24, TCF25, TCF3, TCF4, TCF4-AS1, TCF7,
TCF7L1, TCF7L1-IT1, TCF7L2, TCFL5, TCHHL1, TCHP, TCIRG1, TCL1A, TCL1B, TCN2, TCOF1, TCP1, TCP10L, TCP10L3, TCP11, TCP11L1, TCP11L2, TCP11X3P, TCP1P2, TCP1P3, TCTA, TCTN1, TCTN2, TCTN3, TDG,
TDH, TDH-AS1, TDP1, TDP2, TDRD1, TDRD10, TDRD12, TDRD15, TDRD3, TDRD5, TDRD6, TDRD6-AS1, TDRD7, TDRD9, TDRG1, TDRKH, TDRKH-AS1, TDRP, TEAD1, TEAD2, TEAD3, TEAD4, TEC, TECPR1, TECPR2,
TECR, TECRP2, TEDC1, TEDC2, TEDC2-AS1, TEF, TEFM, TEKT1, TEKT2, TEKT3, TEKT4, TEKT4P3, TEKT5, TEKTIP1, TEKTL1, TELO2, Telomerase-vert, TEN1, TEN1-CDK3, TENM2, TENM3, TENM4, TENM4-AS1, TENT2, TENT4A,
TENT4B, TENT5A, TENT5B, TENT5C, TENT5C-DT, TENT5D, TEP1, TEPSIN, TERB1, TERB2, TERC, TERF1, TERF1P7, TERF2, TERT, TES, TESC, TESK1, TESK2, TESMIN, TESPA1, TET1, TET2, TET3, TEX10
